Gene list: SEMA4D
Species: Homo sapiens
Database: Harmonizome dataset Pathway Commons Protein-Protein Interactions
Description: sema domain, immunoglobulin domain (Ig), transmembrane domain (TM) and short cytoplasmic domain, (semaphorin) 4D.  (NCBI Entrez Gene Database, 10507)
Link: http://www.ncbi.nlm.nih.gov/gene/10507
Set type: interacting protein
Association: protein-protein associations from low-throughput or high-throughput protein-protein interaction data
Measurement: association by data aggregation

Genes (8):
- CD72 (CD72 molecule)
- ELAVL1 (ELAV like RNA binding protein 1)
- PLXNB1 (plexin B1)
- PTPRC (protein tyrosine phosphatase receptor type C)
- RHOA (ras homolog family member A)
- RHOB (ras homolog family member B)
- RHOC (ras homolog family member C)
- RRAS (RAS related)
